UMPS (Homo sapiens): relations recorded in curated interaction databases

UMPS interacts with A2M (IntAct/BioGRID) [PMID 21163940]; AASDHPPT (BioGRID) [PMID 26344197]; ADSS2 (BioGRID) [PMID 26344197]; AKT1 (BioGRID) [PMID 33961781]; ALDH16A1 (BioGRID) [PMID 26344197]; ALDH5A1 (BioGRID) [PMID 26344197]; ALDOA (BioGRID) [PMID 26344197]; ALDOC (BioGRID) [PMID 26344197]; ANG (IntAct) [PMID 28777577]; APRT (BioGRID) [PMID 22939629, 26344197]; CALU (IntAct/BioGRID) [PMID 21988832]; CASP4 (IntAct) [PMID 17353931]; CASP8 (IntAct/BioGRID) [PMID 25640309]; CCNF (BioGRID) [PMID 36114006]; CDC42EP3 (IntAct/BioGRID/HPRD) [PMID 16169070]; CDC5L (IntAct/BioGRID) [PMID 20467437]; CFTR (IntAct) [PMID 26618866, 36012204]; CHODL (BioGRID) [PMID 33961781]; CLEC16A (BioGRID) [PMID 36538041]; CUL3 (IntAct/BioGRID) [PMID 21145461]; DDRGK1 (BioGRID) [PMID 32807901]; DLST (IntAct/HPRD) [PMID 16169070]; DUSP7 (BioGRID) [PMID 28675297]; DUT (BioGRID) [PMID 26344197]; E2F1 (BIND) [PMID 12808131].
UMPS interacts with EGFR (BioGRID) [PMID 24797263]; EGLN3 (BioGRID) [PMID 26972000]; EP300 (BioGRID) [PMID 33742100]; EPHA4 (IntAct/BioGRID) [PMID 28514442, 33961781]; EPPIN (IntAct/BioGRID) [PMID 28514442, 33961781]; EPPIN-WFDC6 (IntAct/BioGRID) [PMID 28514442, 33961781]; FAM174A (BioGRID) [PMID 33961781]; GBE1 (BioGRID) [PMID 26344197]; GLO1 (BioGRID) [PMID 26344197]; GNPDA1 (BioGRID) [PMID 26344197]; GNPDA2 (BioGRID) [PMID 26344197]; HDLBP (BioGRID) [PMID 36244648]; HIBCH (BioGRID) [PMID 26344197]; HIF1A (BioGRID) [PMID 27320910]; HMBS (BioGRID) [PMID 26344197]; HNF4A (BIND) [PMID 14988562]; HRAS (IntAct/BioGRID) [PMID 34591612]; HSCB (IntAct/BioGRID) [PMID 28380382]; ISOC1 (BioGRID) [PMID 26344197]; ITPA (BioGRID) [PMID 26344197]; JUN (IntAct) [PMID 25609649]; KLC4 (IntAct/BioGRID) [PMID 26496610]; LMBR1L (BioGRID) [PMID 31073040]; LRRK2 (IntAct) [PMID 31046837]; MOV10 (BioGRID) [PMID 22658674].
UMPS interacts with MYH6 (IntAct/BioGRID) [PMID 26496610]; NAMPT (BioGRID) [PMID 35831314]; NOS3 (IntAct/BioGRID) [PMID 21163940]; NXF1 (BioGRID) [PMID 22658674]; OGT (BioGRID) [PMID 32994395]; PAXIP1 (IntAct/BioGRID) [PMID 21163940]; PCBP2 (BioGRID) [PMID 35831314]; PGAM1 (BioGRID) [PMID 26344197]; PHB1 (BioGRID) [PMID 27025967]; PHETA1 (BioGRID) [PMID 33961781]; PIK3CA (IntAct/BioGRID) [PMID 25640309]; PLA2G12A (IntAct/BioGRID) [PMID 21988832]; PLEKHA4 (BioGRID) [PMID 31091453]; PPP1R14B (BioGRID) [PMID 36484700]; PRKN (BioGRID) [PMID 35256949, 35509820]; PRNP (BioGRID) [PMID 36543142]; PSEN1 (IntAct/BioGRID) [PMID 21163940]; RAD51 (IntAct/BioGRID) [PMID 25640309]; RAF1 (BioGRID) [PMID 36244648]; RB1CC1 (IntAct/BioGRID) [PMID 25640309]; RMC1 (IntAct/BioGRID) [PMID 33144569]; RNPEP (BioGRID) [PMID 26344197]; RPN2 (BioGRID) [PMID 36168628]; RPS29 (BioGRID) [PMID 21988832]; RYBP (IntAct) [PMID 34316702].
UMPS interacts with S100A4 (BioGRID) [PMID 33961781]; SEPHS1 (BioGRID) [PMID 26344197]; SEPHS2 (BioGRID) [PMID 26344197]; SLC16A11 (IntAct) [PMID 28666119]; SNX17 (BioGRID) [PMID 35831314]; SSH1 (BioGRID) [PMID 28675297]; STIP1 (BioGRID) [PMID 33239621]; STYXL1 (BioGRID) [PMID 28675297]; SUMO2 (BioGRID) [PMID 32786267]; TAF1 (BIND) [PMID 12808131]; TGFBR2 (BioGRID) [PMID 33961781]; TIPARP (BioGRID) [PMID 35439318]; TMEM25 (BioGRID) [PMID 33961781]; TNS3 (BioGRID) [PMID 28675297]; TPTE2 (BioGRID) [PMID 28675297]; TRIM67 (BioGRID) [PMID 36215168]; USP50 (IntAct/BioGRID) [PMID 19615732]; USP7 (BioGRID) [PMID 36243803]; VMP1 (IntAct/BioGRID) [PMID 30833792]; WWOX (BioGRID) [PMID 30619736]; ZNF227 (IntAct/BioGRID) [PMID 21988832]; ZRANB1 (BioGRID) [PMID 35944360].